Organism: Homo sapiens
Source: miEAA, miRTarBase mature

microRNAs (61):
- hsa-miR-6860
- hsa-miR-588
- hsa-miR-939-3p
- hsa-miR-5189-5p
- hsa-miR-766-3p
- hsa-miR-6778-3p
- hsa-miR-5571-5p
- hsa-miR-363-3p
- hsa-miR-203b-3p
- hsa-miR-661
- hsa-miR-4680-5p
- hsa-miR-6849-3p
- hsa-miR-612
- hsa-miR-32-5p
- hsa-miR-92a-3p
- hsa-miR-508-5p
- hsa-miR-367-3p
- hsa-miR-5586-3p
- hsa-miR-125a-3p
- hsa-miR-6829-3p
- hsa-miR-6736-3p
- hsa-miR-6890-3p
- hsa-miR-4772-3p
- hsa-miR-1285-3p
- hsa-miR-6821-3p
- hsa-miR-1228-3p
- hsa-miR-7158-3p
- hsa-miR-6787-3p
- hsa-miR-6764-5p
- hsa-miR-4755-3p
- hsa-miR-5001-3p
- hsa-miR-6720-5p
- hsa-miR-548s
- hsa-miR-378a-5p
- hsa-miR-6836-3p
- hsa-miR-3157-5p
- hsa-miR-4435
- hsa-miR-4635
- hsa-miR-640
- hsa-miR-6791-3p
- hsa-miR-4325
- hsa-miR-1915-3p
- hsa-miR-4726-3p
- hsa-miR-3155a
- hsa-miR-764
- hsa-miR-145-5p
- hsa-miR-3155b
- hsa-miR-4701-5p
- hsa-miR-92b-3p
- hsa-miR-6840-3p
- hsa-miR-484
- hsa-miR-3934-5p
- hsa-miR-7703
- hsa-miR-196a-3p
- hsa-miR-6790-3p
- hsa-miR-1304-3p
- hsa-miR-3187-5p
- hsa-miR-25-3p
- hsa-miR-8086
- hsa-miR-6512-3p
- hsa-miR-3187-3p

microRNA set: TIRAP
